Organism: Homo sapiens
Source: miEAA, GO Annotations indirect mature

microRNAs (63):
hsa-let-7a-5p, hsa-miR-1224-3p, hsa-miR-1229-3p, hsa-miR-1236-3p, hsa-miR-1237-3p, hsa-miR-1248, hsa-miR-1250-3p, hsa-miR-1281, hsa-miR-1321, hsa-miR-153-5p, hsa-miR-210-5p, hsa-miR-218-5p, hsa-miR-30c-5p, hsa-miR-31-5p, hsa-miR-3175, hsa-miR-3183, hsa-miR-329-3p, hsa-miR-34a-5p, hsa-miR-3612, hsa-miR-362-3p, hsa-miR-3925-3p, hsa-miR-4252, hsa-miR-4279, hsa-miR-4286, hsa-miR-4433b-5p,
hsa-miR-4434, hsa-miR-4510, hsa-miR-4516, hsa-miR-4634, hsa-miR-4722-3p, hsa-miR-4723-3p, hsa-miR-4739, hsa-miR-4756-5p, hsa-miR-4779, hsa-miR-5193, hsa-miR-562, hsa-miR-5703, hsa-miR-6127, hsa-miR-6129, hsa-miR-6130, hsa-miR-6133, hsa-miR-650, hsa-miR-6512-3p, hsa-miR-6515-3p, hsa-miR-660-3p, hsa-miR-6720-5p, hsa-miR-6727-3p, hsa-miR-6752-3p, hsa-miR-6760-3p, hsa-miR-6769a-3p,
hsa-miR-6769b-3p, hsa-miR-6801-3p, hsa-miR-6810-3p, hsa-miR-6849-3p, hsa-miR-6858-3p, hsa-miR-6868-3p, hsa-miR-6878-5p, hsa-miR-7111-3p, hsa-miR-766-3p, hsa-miR-7977, hsa-miR-8485, hsa-miR-877-3p, hsa-miR-92b-3p

microRNA set: nucleotide metabolic process (GO:0009117)
